GO term: molecular carrier activity
Species: Arabidopsis thaliana
Database: Gene Ontology annotations
Description: Directly binding to a specific ion or molecule and delivering it either to an acceptor molecule or to a specific location.
Identifier: GO:0140104
Parent terms: is a molecular_function
Child terms with annotated genes: lipid carrier activity (95); oxygen carrier activity (2); metallochaperone activity (17); sulfur carrier activity (1); nucleocytoplasmic carrier activity (31); phosphopantetheine-dependent carrier activity (11); protein carrier activity (19)
Aspect: molecular function
Evidence codes: IGI genetic interaction; IPI physical interaction

Genes annotated directly (2):
- AT1G09157 (transmembrane protein, putative (DUF679)): enables, IGI with AT1G09157, DAU2 PMID:36322734; IPI with HAP2, DAU2 PMID:36322734
- DAU2 (transmembrane protein, putative (DUF679)): enables, IGI with AT1G09157, DAU2 PMID:36322734; IPI with AT1G09157, HAP2 PMID:36322734

Further genes annotated to more specific terms (176):
AT1G15730, AT1G55260, HCF101, SPT16, AT4G36640, AT4G22666, ABCA9, AT3G24840, ALA3, AT1G26130, PAA1, AT2G46455, PH1, COX17, ALA2, AT1G26520, AT1G55690, EDA4, mtACP2, GLB3, AT4G38092, ABCA4, XPO1A, AT5G63220, ABCI15,
AT2G04940, IMPA-8, AT3G27870, AT1G02410, COX19-1, AT1G26170, AT5G06120, AT1G68710, SWC2, XYP2, AT2G21520, AT3G59020, ABCA7, OXA1L, SAD2, AT3G08943, PSD, AT5G53480, AT5G49305, AT2G44300, AT4G12590, AT1G03103, GLTP3, AT1G73550, AT4G08690,
AT3G04490, IMPA-7, AT3G22570, AT1G54280, AT5G09370, AT2G16380, AT1G27695, ABCA12, AT1G75370, IMPA-2, AT5G05710, ABCA10, AT2G18180, IMPA-1, ABCA11, PDR2, FaTA, AT5G03345, TRN1, AT2G27130, CPN20, LTPG1, AT4G14815, AT4G08670, AT1G66080,
AT1G65080, NBP35, HB2, ABCA5, AT5G56160, AT3G04830, AT4G22630, AT1G75170, AT1G73560, AT3G17340, AT2G46520, FHL, AT3G22600, AT1G36150, AT4G17140, AT3G49155, FAS1, KMS1, AT5G11560, OXA1, ACP5, AT1G62790, CCS, KMS2, ALB4,
ACP2, IMPA-4, AT1G53030, ACP3, AT3G25610, FH, AT4G39670, GLTP1, AT1G72700, INDH, AT1G22180, AT3G22580, LTPG2, FHY1, AT4G39170, MOS14, AT1G73890, XPO1B, ABCA1, IMPA-9, AT5G63060, mtACP3, ACP1, COW1, AT5G13070,
ABCI13, A7, emb2731, SFH12, AT3G44370, CCH, AT5G28220, ACD11, ALA1, IMPA-6, AT4G13050, SUFE2, AT4G38350, IMPA-5, MTM1, XYP1, ABCI14, AT1G17500, MOS6, ABCA8, AT4G12360, AT5G13900, ACA.l, ACP4, AT1G42470,
AT5G24740, ABCA3, AT1G19650, AT1G12930, AT1G05450, SEC14, AT5G47510, AT3G13900, ABCA2, MTACP-1, FATB, SFH3, AT1G18280, ABCA6, AT3G50380, ALB3, AT3G22620, COX19-2, AT3G08960, GLTP2, AT3G58550, AT2G48130, APG9, HST, AT2G44290,
PTAC17
